establishment of ommatidial planar polarity
Drosophila melanogaster, Gene Ontology annotations

The specification of polarized ommatidia. Ommatidia occur in two chiral forms. The trapezoidal arrangement of photoreceptors in the dorsal part of the eye is the mirror image of that in the ventral part.

Identifier: GO:0042067
Synonyms: establishment of ommatidial polarity
Parent terms: is a establishment of planar polarity; is a establishment or maintenance of cell polarity; part of compound eye morphogenesis
Child terms with annotated genes: R3/R4 cell fate commitment (12); ommatidial rotation (32); equator specification (6)
Aspect: biological process
Evidence codes: IDA direct assay; IEA electronic annotation; IGI genetic interaction; IMP mutant phenotype

Genes annotated directly (22):
- dachs (dachs): involved in, IMP PMID:16735478
- dgo (diego): involved in, IMP PMID:11703927; IGI with dsh PMID:15937478
- ds (dachsous): involved in, IMP PMID:11893338; IMP PMID:15548581; IEA
- dsh (dishevelled): involved in, IMP PMID:15937478; IGI with fz PMID:16824921; IMP PMID:7555730
- fj (four-jointed): involved in, IMP PMID:15548581
- ft (fat): involved in, IGI with fz PMID:11893338; IMP PMID:11893338; IMP PMID:15548581; IMP PMID:16735478; 2 more
- fw (furrowed): involved in, IMP PMID:23973164
- fz (frizzled): involved in, IMP PMID:11893338; IMP PMID:12015972; IMP PMID:16824921; IMP PMID:16824922; 2 more
- hbs (hibris): involved in, IMP PMID:22814602
- hop (hopscotch): involved in, IMP PMID:10479459
- Mtl (Mig-2-like): involved in, IMP PMID:17616927
- Pcyt1 (Phosphocholine cytidylyltransferase 1): involved in, IMP PMID:14536058
- peb (pebbled): involved in, IMP PMID:11959832
- pk (prickle): involved in, IGI with dsh PMID:15937478; IMP PMID:21552260; IMP PMID:29758044; IMP PMID:7555730
- ro (rough): involved in, IMP PMID:1974228
- Rok (Rho kinase): involved in, IMP PMID:11301004
- sano (serrano): involved in, IDA PMID:19956736
- scrib (scribble): involved in, IMP PMID:19563796
- stan (starry night): involved in, IMP PMID:12015972
- tsr (twinstar): involved in, IMP PMID:16571634
- upd1 (unpaired 1): involved in, IMP PMID:10346822
- Vang (Van Gogh): involved in, IGI with pk PMID:12642492; IMP PMID:12642492; IMP PMID:16824922; IMP PMID:21552260

Further genes annotated to more specific terms (35):
CadN2, CadN, nej, ec, kay, caup, pnt, Cdc42, aop, Rap1, spi, aos, Rala, nmo, bdg, Abl, N, Frl, Ras85D, rin, msk, grh, Jra, lola, cno,
ara, mirr, shg, svp, trol, Tak1, sty, S, Egfr, sca
